lethal congenital glycogen storage disease of heart
Rattus norvegicus, Alliance of Genome Resources disease annotations

A glycogen storage disease characterized by glycogenosis confined to the heart, hypoglycemia and cyanosis, and has material basis in autosomal dominant inheritance of heterozygous mutation in the gene encoding the noncatalytic gamma-2 subunit of AMP-activated protein kinase (PRKAG2) on chromosome 7q36.

Identifier: DOID:0090101
Synonyms: fatal congenital hypertrophic cardiomyopathy due to glycogenosis; fatal congenital hypertrophic cardiomyopathy due to GSD; fatal congenital nonlysosomal cardiac glycogenosis; glycogen storage disease of heart; phosphorylase kinase deficiency of heart
Parent terms: is a physical disorder; is a heart disease; is a glycogen storage disease
Evidence codes: IEA electronic annotation

Associated genes (3):
- Prkag1 (protein kinase AMP-activated non-catalytic subunit gamma 1): implicated via orthology, IEA based on SNF4 (Sce)
- Prkag2 (protein kinase AMP-activated non-catalytic subunit gamma 2): implicated via orthology, IEA based on PRKAG2 (Hsa), SNF4 (Sce)
- Prkag3 (protein kinase AMP-activated non-catalytic subunit gamma 3): implicated via orthology, IEA based on SNF4 (Sce)
